Kinase: MAP3K8 (mitogen-activated protein kinase kinase kinase 8)
Species: Homo sapiens
Database: KEA3, PhosD.All library
Content: substrates predicted by PhosD

Predicted substrates (112):
ABL1, ACIN1, AKT1, AKT2, ALK, ALYREF, ARAF, ATM, ATR, AURKA, AURKB, BMPR2, BRAF, BRAP, BUB1, BUB1B, CAMK1, CAMK1D, CAMK4, CDK1, CDK2, CDK5, CHEK2, CHUK, CPSF6,
CRY1, CSNK1E, CSNK2A1, DYRK2, EGFR, EIF2AK2, EIF3G, EIF4B, ELAVL1, EPRS1, GRK5, HNRNPA0, HNRNPA1, HNRNPD, HNRNPH1, HNRNPM, IARS1, IKBKB, IKBKE, JAK1, KDR, KSR1, KSR2, LATS1, LATS2,
LRRK2, MAP2K1, MAP2K2, MAP2K4, MAP3K1, MAP3K14, MAP3K4, MAP3K7, MAP3K8, MAP4K4, MAPK1, MAPK14, MAPK3, MAPK6, MYH9, NEK9, NPM1, NPM3, NUAK1, NUCLEOLIN, PABPC1, PAK1, PAK3, PKMYT1, PLK1,
PLK3, PPIL4, PRKCA, PRKCI, PRKCZ, PRKDC, PTBP1, QARS1, RAF1, RARS1, RBMS1, RGS12, RIPK1, RPS24, RPS6KA2, RPS6KA4, RYK, SFPQ, SGK1, SREK1, SRPK1, SRSF1, SSB, STK3, STK38,
TARDBP, TBK1, TLK1, TNRC6B, TRIB1, TRIB3, TRRAP, U2SURP, VRK2, VRK3, WEE1, WNK1
